pemphigus
Homo sapiens, Harmonizome dataset GAD Gene-Disease Associations

Set type: disease
Association: gene-disease associations curated from genetic association studies
Measurement: genetic association by data aggregation from genome-wide association and other genetic association studies

Genes (24):
C5 CD19 CD28 CD40 CD40LG CD86 CTLA4 HLA-A HLA-B HLA-C HLA-DQA1 HLA-DQB1 HLA-DRB1 IL10 IL1A IL1B IL1RN IL4R IL6 LTA TGFB1 TNF TNFSF13B TRAF1
